INSL5 (Homo sapiens): relations recorded in curated interaction databases

INSL5 interacts with ADAM17 (IntAct/BioGRID) [PMID 28514442, 33961781]; ADAM9 (IntAct/BioGRID) [PMID 28514442, 33961781]; AMIGO1 (IntAct/BioGRID) [PMID 28514442]; AMZ2 (IntAct/BioGRID) [PMID 28514442, 33961781]; ANKRD46 (IntAct/BioGRID) [PMID 28514442, 33961781]; ARSA (IntAct/BioGRID) [PMID 28514442]; ARSB (IntAct/BioGRID) [PMID 28514442, 33961781]; ARSK (IntAct/BioGRID) [PMID 28514442, 33961781]; ASPH (IntAct/BioGRID) [PMID 32296183]; B4GALNT4 (IntAct/BioGRID) [PMID 28514442]; CA11 (IntAct/BioGRID) [PMID 28514442]; CACNA2D2 (IntAct/BioGRID) [PMID 28514442, 33961781]; CEMIP2 (IntAct/BioGRID) [PMID 28514442, 33961781]; CERCAM (IntAct/BioGRID) [PMID 28514442, 33961781]; CHST10 (IntAct/BioGRID) [PMID 28514442, 33961781]; CNTNAP1 (IntAct/BioGRID) [PMID 28514442, 33961781]; CNTNAP3 (IntAct/BioGRID) [PMID 28514442, 33961781]; COCH (IntAct/BioGRID) [PMID 28514442, 33961781]; COL14A1 (IntAct/BioGRID) [PMID 28514442]; COL6A1 (IntAct/BioGRID) [PMID 28514442, 33961781]; COL6A2 (IntAct/BioGRID) [PMID 28514442, 33961781]; CTSF (IntAct/BioGRID) [PMID 28514442, 33961781]; EOGT (IntAct/BioGRID) [PMID 28514442, 33961781]; FUT11 (IntAct/BioGRID) [PMID 28514442, 33961781]; GALNS (IntAct/BioGRID) [PMID 28514442].
INSL5 interacts with HS6ST1 (IntAct/BioGRID) [PMID 28514442, 33961781]; HSPA5 (BioGRID) [PMID 33961781]; INSR (IntAct/BioGRID) [PMID 28514442, 33961781]; INTS14 (IntAct/BioGRID) [PMID 28514442, 33961781]; ITGAV (IntAct/BioGRID) [PMID 28514442, 33961781]; ITGB5 (IntAct/BioGRID) [PMID 28514442]; LAMA5 (IntAct/BioGRID) [PMID 28514442]; LAMB2 (IntAct/BioGRID) [PMID 28514442]; LOXL2 (IntAct/BioGRID) [PMID 28514442, 33961781]; LRIG1 (BioGRID) [PMID 33961781]; MICA (IntAct/BioGRID) [PMID 28514442]; MOXD1 (IntAct/BioGRID) [PMID 28514442]; NAGLU (IntAct/BioGRID) [PMID 28514442]; P3H3 (IntAct/BioGRID) [PMID 28514442, 33961781]; PCSK5 (IntAct/BioGRID) [PMID 28514442, 33961781]; PLXDC2 (IntAct/BioGRID) [PMID 28514442, 33961781]; PLXNA2 (IntAct/BioGRID) [PMID 28514442, 33961781]; PXDN (IntAct/BioGRID) [PMID 28514442]; SEMA6A (IntAct/BioGRID) [PMID 28514442, 33961781]; SMPD1 (IntAct/BioGRID) [PMID 28514442, 33961781]; SQSTM1 (IntAct/BioGRID) [PMID 28514442, 33961781]; SULF1 (IntAct/BioGRID) [PMID 28514442, 33961781]; SUSD1 (IntAct/BioGRID) [PMID 28514442, 33961781]; TUBA1A (IntAct/BioGRID) [PMID 28514442]; TUBA1C (BioGRID) [PMID 33961781].
INSL5 interacts with TUBA4A (IntAct/BioGRID) [PMID 28514442]; TUBB3 (IntAct/BioGRID) [PMID 28514442, 33961781]; TXNDC16 (IntAct/BioGRID) [PMID 28514442]; UBR1 (IntAct/BioGRID) [PMID 28514442, 33961781]; UBR2 (IntAct/BioGRID) [PMID 28514442, 33961781]; UBR4 (IntAct/BioGRID) [PMID 28514442].